Organism: Homo sapiens
Source: Harmonizome dataset GeneRIF Biological Term Annotations
Set type: biological term
Association: gene-biological term associations from literature-supported statements describing functions of genes
Measurement: association by literature curation

Genes (101):
SLC26A5, PAX5, F9, KCNQ2, MMP9, RLN1, LALBA, CHRNB2, TARDBP, MYBL2, CD38, KCND3, CHRNA7, FN1, ELN, STIM1, ARHGAP35, ACTN3, NF2, CD34, BAG3, CST3, XCL1, SNCA, HOXD9,
HIF1A, SCN2A, HSPA1A, HCRT, SOD1, CALR, UCP2, MB, KCNH2, HTRA2, MAPT, SCN1B, TP53, TAS1R2, NOS2, ITGA7, ANGPT1, RPTOR, CRP, INSL5, IGF1, MAP6, PTGS2, TRPM2, MKI67,
GABARAP, CSNK2A1, MPG, ARL6IP5, ACADM, GLB1, PTPRZ1, TRPV4, CYP1A2, S100B, PLG, CHRNA4, NOS3, ANXA2, HTRA3, GSTP1, SLC23A2, CSTB, HSP90AA1, RCC1, MUS81, SCN4A, S100A10, PRNP, BCHE,
APP, CCK, CFTR, TRPV1, KCNA5, IFNL3, UNG, F2, LYZ, TRPM8, DAO, CACNA1F, APOE, SLC6A1, PEX26, KLK3, MAPKAPK5, B2M, FGA, ATXN3, HTT, SEPTIN4, MMP2, LGMN, ANGPT2,
ALB

Gene list: temperature
A physical quality of the thermal energy of a system.. Temperature is a physical quality of the thermal energy of a system. (Experimental Factor Ontology, EFO_0001702)
